Organism: Homo sapiens
Source: ChEA3 tissue library, lymphatic
Content: genes co-expressed with the factor in samples of this tissue

Co-expressed genes (300):
APOBEC3C, CD53, TIFA, NMI, APOBEC3G, ANP32E, HCLS1, UBE2D3, SLU7, C1GALT1, CYTIP, RAC2, ACTR3, RAB39B, DPF2, STAP1, CRLF3, MITD1, CASP3, PRPF38A, DCLRE1C, ARL14EP, RAB8A, CCNDBP1, ISY1,
ARHGDIB, HNRNPF, SAXO6, INIP, SPC25, LCP1, LSM6, IL2RG, PSMB9, SNRNP27, TFB1M, GPR18, DUSP11, ALOX5AP, C9orf78, CLDND1, HIRIP3, TASL, METTL14, RPA2, PPHLN1, CACYBPP2, ARHGAP30, CNOT8, TNFAIP8,
CSTF2T, LPXN, TMEM156, PXK, CD82, TCEANC2, ABI1, HSH2D, CCDC28A, DOCK2, SLTM, CENPL, THG1L, MYL12A, EXOSC3, ASH2L, ARHGAP25, UCP2, FIP1L1, TTC9C, CWC27, SLFN13, POC1B, MRFAP1L1, MOB3A,
PSMB8, FASLG, TAF3, RAB8B, EVI2B, ARPC3, RPUSD3, TTF1, ARPC2, STK17B, RPS6KA5, VPS4B, SDAD1, USP4, PSME2, CCDC97, ARID4B, SCNM1, EXOSC3P1, RNF4, ETV7, TANK, OSTF1, SP140L, POLR3K,
SLC35D1, ASB8, DARS1, VCF1, NCR3, CIAO2A, PYHIN1, FCER1G, METTL18, PTMAP8, NCF4, HNRNPR, ARHGEF6, FYTTD1, BLM, NOD2, CELF2, LEO1, GBP4, DAXX, EPS15L1, POLH, STK26, ATP8B4, DUSP12,
MYD88, ENTPD1, CD52, ADPRH, DAZAP2, IRF9, TGOLN2, OCIAD2, GBP5, IL12RB1, TAOK3, EYA3, HLA-A, GPR174, AC013264.1, PTPRCAP, TRAFD1, CD58, FRG1BP, MYO1G, GPANK1, GPR82, AATF, SASH3, HPS3,
STAMBPL1, SS18L2, RCHY1, RASSF5, DCAF11, VTI1A, C2orf68, PACC1, SLA, CORO1A, IRF5, B2M, NRM, CCR5, SELENOT, DNAJC8, TNIP1, IL23A, DDX46, BRCC3, MRPS6, NUDT5, UBE2I, NCR1, SLC1A4,
PSMD11, ZKSCAN4, CASP2, RAP1B, ABRACL, MAGOHB, CTC-479C5.12, ASF1A, ARHGEF3, YWHAZ, STAT4, TMEM68, RNF34, LSP1, CWC22, CKLF, CXCR5, ZSCAN9, ZKSCAN8, SELPLG, XRCC4, RAD51C, TAP1, HIF1AN, NCKAP1L,
ACTL6A, GPATCH8, MAPRE2, HNRNPC, TMSB4X, PROSER1, TRIM69, ACTR8, RP11-254B13.4, RNASEH1, RNGTT, GIT2, SYNRG, IL16, HNRNPA3P7, CXCR6, FBXO6, ARID4A, PPIH, PCIF1, SH3BGRL3, SRSF10P1, RPAP3, BAK1, RHNO1,
SHLD1, IRF1, GSPT2, TOX4, IST1, ARPC5, SLAMF7, ZSCAN16, BACC1, GMEB1, NME6, PAK2, SIGLEC5, PLEK, CYFIP2, PPP1R11, SH3KBP1, PIM2, EDC3, DPY30, PPP1CA, ASCC1, ERI1, GUSBP5, TRIM34,
TSTD1, RPL12P29, TRGV7, HAVCR2, PSME2P2, TMED8, RHOH, ACTBP7, MYCBP, DENR, TNF, CNOT4, DBR1, UTP23, ABT1, TAPBP, CCDC12, TRAF3, CD40LG, RHOG, TM2D3, ZCCHC10, IGFLR1, MRPL48, NFYA,
CNOT9, RNF121, MAT2B, RAB27A, GYG1, TRAF3IP3, CEP135, GBP2, ID2, LTA, CENPK, QRSL1, GAB3, PSMA6, ANP32A, WDR53, LINC02694, ARPC4, KCNAB2, MESD, CKLF-CMTM1, RP11-344P13.3, ISOC1, CNBP, CEP20

Transcription factor: IRF2 (interferon regulatory factor 2)
